Organism: Homo sapiens
Source: ChEA3 tissue library, fibroblast
Content: genes co-expressed with the factor in samples of this tissue

Co-expressed genes (300):
RP5-994D16.11, SLITRK4, SPATA4, PPM1N, TIMM50, CNKSR2, TNFRSF25, EFR3B, BCDIN3D, MARVELD3, SULT1A1, DNASE1, RP11-93O17.2, FBXL17, KIAA1210, CD226, KLHL30, FAM184B, SHOX, TRIM41, ZNF268, ZNF397, LRRC37A, SPATA17, DCUN1D3,
KCNJ3, BTBD7P1, RP11-334E6.2, ERBB3, GDPGP1, LLNLF-187D8.1, TRIM72, U2AF1L4, RP11-113I24.1, DPP6, MIA2, PDE11A, FGF12, ZNF333, HMGN1P14, STRIP2, C16orf54, FGF8, SDC3, CACNA1A, PCDHB1, PLD5, PRCP, LANCL3, TIPE1,
ZNF578, MTHFD2P1, LIPH, HIF3A, SCUBE1, RAB12, AMER3, ARHGEF26, GRIN2A, AC000367.1, GPR85, CFAP157, ZDHHC15, RSKR, RBM22P2, SYT14, CADPS, CNR2, ADH6, ZNF652, PGBD4, PCDH17, EYA1, UBTFL9, HNRNPA1P54,
PPARA, PTGIR, TOX4, ZNF280B, RSRC1, IL5RA, MOGAT3, KCNMB1, LRRC4C, SHROOM1, NEUROD1, GPLD1, USF1, FADS3, MYOG, TNFRSF13C, PDGFA, GPR35, SPINT2, RP11-43P5.1, ZSWIM1, RHD, PPIL6, GJD2, RP11-44M6.3,
METTL16, CCR4, ERCC4, RP11-451G4.2, RNF122, GRM3, NOG, CELF4, MAFF, ZNF70, RP11-473P24.2, PLEKHA3, RNASEH2B, FGF18, PRRT2, STK31, ZNF100, RP4-569D19.5, ZNF26, PER2, CD47, EMX2, SLITRK5, ADNP, RBFOX3,
C10orf67, XKR4, LTB4R, PCDH9, PCNX2, BTBD9, SLC26A4, TRPM4, VAMP2, RPGRIP1, MIX23, RGS9, CADM2, ELAVL3, PAK3, MPZL3, RP11-503N18.5, HAUS5, SLC3A1, KXD1, TIAL1, DAW1, FMR1, SRCIN1, WNT3,
FAM124A, PIGX, HNRNPA1P40, HDHD3, BAP1, FAM110B, KCNJ15, ZNF320, LYPD4, PAX5, RPSAP48, SLC25A48, PAX1, MDGA2, ITGAX, RP11-38O23.4, HTATSF1P1, ZBTB20, CACNA1E, SCYL3, KSR2, ZNF546, COL19A1, SUZ12P1, RAD52,
TTC39C, SLC29A4, MRPS23, PRRG3, ZC2HC1C, CHST5, MON1B, ANKRD13D, COMMD4, DNMT3A, CCNC, ZNF527, AC073055.2, PTAFR, CSMD1, DAAM1, MMACHC, SLC35F1, ZNF891, KLLN, EMP2, HOMER2, FFAR2, CASZ1, STAG2,
RRN3P3, CACNA1D, ITPRIPL1, CAMK2B, PDZD7, GPATCH2, RPS3AP46, LMO3, EEF1A1P31, CCDC180, RAD51C, SLC2A4, SFI1, MACC1, CD3G, SSH1, GABBR2, RP11-354K4.1, STARD9, H2BC26, PIAS2, ANKS1B, ZNF66, FILIP1, RP11-111M22.2,
AC091493.1, NOX4, ACSF3, TTC7B, MS4A2, CT55, BPNT1, AHDC1, DR1, CARD8, RP1-34L19.1, RUNX3, SERAC1, CDKL1, EFCAB11, SIX3, CTD-2299E8.1, NMD3, BTN3A2, ZNF570, DENND4A, OR7E126P, B3GNT7, SLC60A2P1, THRB,
BMPR1B, AC083899.1, MAST4, KAT8, ZNG1E, SENP2, PARD6B, NLGN3, ZNF414, RHOXF2B, HEPACAM, MS4A10, FBXO48, GCM1, ZNF506, GPALPP1, FAM234B, HLA-DQA1, AL513523.1, AL513523.2, GPR83, KLHL33, NIFKP4, BIRC3, KBTBD7,
KHDRBS2, ICA1L, METTL2A, ALG14, GCNT3, ELAVL4, MARVELD2, MYH7B, CTD-2369P2.10, NKX3-1, TMEM144, RP11-154D6.2, CYCSP35, SRSF4, NOCT, NPAS3, CRPPA, SLC17A8, ABC7-42418200C9.1, CEBPZOS, FCGR2A, RP11-480O10.2, CCNL1, ZNF778, ACVR2A

Transcription factor: ARID3A (AT-rich interaction domain 3A)
